Organism: Homo sapiens
Source: Enrichr library ARCHS4 TFs Coexp
Set type: genes whose expression correlates most with the named gene across public RNA-seq samples
Resource: http://amp.pharm.mssm.edu/archs4

Genes (299):
ABCB10 ABCB10P4 AC002310.17 AFG3L2 AHCTF1 AK2 ALDH1A2 ALYREF ANAPC1 ANGPTL6 ARHGAP11A ASCC3 ASPM ATAD2 ATAD3A ATP11B BIRC6 BLTP2 BUB1 C1QBP CAD CANX CCDC134 CCNA2 CCNF
CCT3 CCT4 CCT5 CCT7 CD70 CDC25A CDC27 CDC45 CDT1 CEP192 CEP85 CHML CKAP5 CLPB CLTC CNOT1 CPED1 CPOX CT45A10 CT55 DDB1 DDX21 DEPDC1 DHX9 EBI3
ECPAS EEF2 EIF1P3 EIF3B EIF4B EIF4HP1 EPRS1 ESPL1 ESYT2 ETF1 EXO1 F8A2 FAF1 FANCI GAGE1 GART GCN1 GLRX5 GNL3L GPR15 GS1-600G8.4 GSR GTF3C1 H1-3 H1-4
H1-5 H2AC11 H2AC12 H2AC13 H2AC14 H2AC15 H2AC16 H2AC17 H2AC18 H2AC19 H2AC20 H2AC21 H2AC25 H2AC4 H2AC6 H2AC7 H2AC8 H2AX H2BC10 H2BC11 H2BC12 H2BC12L H2BC13 H2BC14 H2BC15
H2BC17 H2BC18 H2BC21 H2BC26 H2BC27P H2BC3 H2BC4 H2BC5 H2BC6 H2BC7 H2BC8 H2BC9 H2BP1 H3C1 H3C10 H3C11 H3C12 H3C13 H3C14 H3C15 H3C3 H3C4 H3C6 H3C7 H3C8
H3P4 H4C1 H4C11 H4C13 H4C14 H4C16 H4C2 H4C4 H4C5 H4C6 H4C8 H4C9 HASPIN HBG2 HBZ HDGF HEATR1 HK1 HMMR HNRNPF HNRNPL HNRNPU HSPA9 HUWE1 IARS1
ICE1 IMPDH2 INCENP IPO5 IPO7 KDM1A KDM5C KEL KIF11 KIF14 KIF2C KIFC1 KMT5A KNTC1 LARS2 LMNB1 LMNB2 LRBA LRPPRC MAGEA12 MCM2 MCM4 MCM5 MCM7 MEIOB
MRPS30 MTA2 MTOR MTRNR2L1 MYBBP1A NCAPD2 NCAPD3 NCAPG NCAPG2 NCAPH NOC2L NOP14 NPM3 NRSN1 NSD1 NSUN2 NUFIP2 NUP133 NUP153 NUP155 NUP188 NUP205 NUP210 OPA1 OR51B5
ORC1 PAGE1 PANK3 PCNA PDCD11 PDCD2 PDIA4 PDS5A PES1 PFDN6 PGAM5 PHB2 PHF19 PI4K2B PLCG2 PLLP POLA1 POLD1 POLQ PPEF2 PRAME PRKDC PWP2 RACGAP1 RANBP1
RANBP2 RBM15 RCC1 RFWD3 RHAG RIF1 RIMBP3C RLIM RNF169 RNF40 RP1-34B20.21 RP11-140L24.4 RP11-490H24.5 RP11-887P2.3 RPL12 RPL23AP42 RPL4 RPL7A RPS17 RRM2 SACK1A SAGE1 SENP3 SERBP1 SF3B3
SMARCD2 SMC4 SND1 SPAG5 SPTA1 SRPK1 SRSF1 TARS1 TASOR2 TFRC THOP1 TICRR TLCD4 TMC5 TMPO TNFRSF8 TNFSF9 TNPO1 TOP3B TOPBP1 TPR TPX2 TRAP1 TRIM28 U91328.2
UBA2 UBAC1 UBE2MP1 UBE2S UBE3C UBR4 UBR5 UGGT1 URB1 URB2 USP24 VARS1 VENTXP3 WDR74 WDR76 XK XPO1 XPO5 XPOT XXBAC-BPG246D15.9 YBX1 YDJC ZNF354B ZNF367

Set: HIST1H1C human tf ARCHS4 coexpression
